SATB2-AS1
Homo sapiens, Enrichr library lncHUB lncRNA Co-Expression

Set type: genes whose expression correlates most with the named gene across public RNA-seq samples
Resource: https://amp.pharm.mssm.edu/lnchub/

Genes (100):
URAD, TMEM236, RUBCNL, LYPD8, PPP1R14D, CEACAM5, LRATD1, FUT5, TUBAL3, GAL3ST2, NOX1, MUC13, CEACAM7, ZNF575, MUC12, PRR15L, SLC26A6, PIGZ, PRR5L, GPR35, ATP10B, VIL1, NR1I2, EFNA2, ANKRD40CL,
FUT3, IHH, CASP5, CDHR1, GRM8, SPMIP10, AKAP1, CEACAM1, TRABD2A, SULT1B1, CDX2, CDH17, COX19, TMEM54, HOXB9, FAM3D, PRELID2, POF1B, MISP, RNF43, CLCN2, ANO9, AIFM3, EPB41L4B, ANKS4B,
NXPE2, CAPN10, LGALS4, FRMD1, PLS1, MEP1A, ASCL2, C5orf52, HEPH, BTNL3, CHP2, LY6G6D, FABP1, GUCY2C, NXPE4, FOXD2, PHGR1, FERMT1, R3HDML, NXPE1, ISX, LRRC19, CASP6, EPCAM, SLC26A3,
ADAP1, EPS8L3, NEK3, SATB2, MYO7B, GPA33, BCL2L15, ST14, MYO1D, ACSL5, NOXO1, CDX1, HNF4A, CDCA7, XK, CLRN3, AXIN2, TMEM238L, EPHB2, MYO1A, ETHE1, ETS2, SPIRE2, TSPAN8, B3GNT3
